# negative regulation of bone mineralization involved in bone maturation

Organism: Sus scrofa
Source: Gene Ontology annotations
Aspect: biological process
Evidence codes: IBA biological aspect of ancestor; IEA electronic annotation

Any process that stops, prevents or reduces the frequency, rate or extent of bone mineralization involved in bone maturation.

Genes annotated directly (3):
- GREM1 (gremlin 1, DAN family BMP antagonist): involved in, IEA
- RFLNA (refilin A): involved in, IBA
- RFLNB (refilin B): involved in, IBA

Identifier: GO:1900158
Synonyms: down regulation of bone mineralization involved in bone maturation; down-regulation of bone mineralization involved in bone maturation; downregulation of bone mineralization involved in bone maturation
Parent terms: is a negative regulation of bone mineralization
Regulates: negatively regulates bone mineralization involved in bone maturation
